cell-substrate junction assembly
Homo sapiens, Harmonizome dataset GO Biological Process Annotations 2023

The aggregation, arrangement and bonding together of a set of components to form a junction between a cell and its substrate. (Gene Ontology, GO_0007044)

Link: http://amigo.geneontology.org/amigo/term/GO_0007044
Set type: biological process
Association: gene-biological process associations from curated gene annotations
Measurement: association by literature curation

Genes (29):
ACTN1 ACTN2 ACTN3 ARHGEF7 BCR CDH11 COL17A1 CTTN DST DYNLL1 FERMT2 FN1 ITGA6 ITGB4 LAMC1 PEAK1 PIP5K1A PLEC PTPRK RCC2 RHOD SORBS1 SRC TAOK2 TESK2
THSD1 THY1 TRIP6 WHAMM
